Organism: Homo sapiens
Source: Harmonizome dataset DepMap CRISPR Gene Dependency
Set type: cell line
Association: gene-cell line associations by sensitivity of cell line to gene knockdown
Measurement: relative cell proliferation

Genes (257):
TBXT SLC6A16 RNASE10 APOL6 PHKA2 RP9 ZDHHC17 ENO3 RFPL3 NKIRAS2 SLC29A3 CCL5 DBNDD1 TRAF7 XG LIPE SYT2 CCS IPO4 NUDT19 RAB26 ZFYVE19 ETFA TAPBPL IPO5
PHF21B KRT72 ILDR2 PGM5 RNF19A OSGIN1 LRIT1 FSTL4 ARHGAP33 MAPK7 SLC2A13 EMP2 HEATR6 TMEM47 OR1C1 MATCAP1 HBEGF DENND6A CNTNAP1 LGR6 SDCBP THTPA LRIT3 HSD17B3 NFE2L2
EHD2 ASTE1 PTK2B CGA FNDC5 PSG9 DHX57 RAB40B HFE PDE6B RND2 RNF126 HERC3 ALDH8A1 CXCL12 LARP7 ZNF277 P2RX7 TMEM107 STRA6 ZDHHC20 BPIFB3 FCRLA PRNP MKRN1
WHAMM PLEKHM3 PSMF1 PRSS38 TPST1 SHMT1 HGFAC KCNJ10 BAIAP3 FAHD2A RFFL TCHHL1 C11orf52 ITGAM ERP44 TAPT1 NNAT ARL5C BORCS8 RBM23 SOCS3 UBE3C ST6GAL2 UPK1A AJAP1
SERTAD2 ARID3B MXD3 FUNDC1 MAST3 PROSER1 BEX1 ZNF263 ATP7A RHNO1 WRAP73 TSSK4 HSD11B2 ZNF622 SLC25A41 GJD4 SPSB1 XKR4 OR2T2 SPRY3 CMKLR2 PCDHGA8 ASTL UNC79 UBASH3B
RNF148 RAX2 GNG13 CDPF1 CORO2B WNT10B VAMP8 PGAM2 VXN SPZ1 C5AR2 PRELP NUCB1 VAT1 OR52N5 EEF1AKMT2 ZNF561 GABRA4 TPSAB1 ABI3 OLFM4 SULF2 SCHIP1 PRELID3A FRG2B
IL12B CTNNA2 ECPAS CIP2A TPST2 RPL22L1 LRCH4 IL1RAPL1 ITGA2 OR8K1 CPEB3 NFIA CAMKV C3orf38 WDSUB1 BRI3 CDK10 SDCBP2 RILPL2 PCDHGC5 TRABD2A RPS6KB2 APBB2 RNF6 TDRD12
ARHGAP25 SLC34A3 AAK1 FAM47B NTNG2 SPOPL SV2A RNASE1 CYBC1 RBBP7 CEP57 SLC38A4 CLVS1 MAP10 NEU2 TMED9 OVOL2 ACP6 THSD1 CCDC142 RNFT2 G6PD TRAPPC6B SYT5 GSDME
FANCD2OS RASA4 GSDMB IFNA4 MLH1 KIF27 PCDHA4 KRTAP19-4 TTLL11 SOWAHB GZMH H2BW1 ADGRL1 AKR7A3 SSX1 CDH5 SP7 PIP LGALS9 SHB SARDH MMP11 GUCY2C GIMAP1 SERP2
OAS2 FOXJ2 C19orf33 POU3F3 CRYBA2 ZNF749 KIF5B PLPP2 PDGFC SMYD1 LGALS7B STEEP1 SFTPD NEIL3 DUSP12 OR4M1 FOXS1 RHOH PUM3 HDAC5 LAMTOR1 ZNF205 C2CD2 SWT1 TSC2
FOXI1 MYO1H ZFHX2 SLC26A5 CETN1 ZBTB34 GXYLT1

Gene list: NCIH460
Large Cell Lung Carcinoma cell line (Cancer Dependency Map)
Link: https://depmap.org/portal/cell_line/ACH-000463
